# GOBP_PROTEIN_LOCALIZATION_TO_ORGANELLE

Organism: Homo sapiens
Source: MSigDB 2026.2.Hs, GO biological process

protein localization to organelle

Members (885):
ABCA7, ABHD17A, ABHD17B, ABHD17C, ABL1, ABLIM3, ACD, ADAM10, ADAR, ADCY10, AHI1, AIP, AKIRIN2, AKT1, ANK2, ANKRD13A, ANKS4B, AP3B1, AP3D1, AP3M1, AP4M1, APC, APLF, APOD, APP,
APPL1, APPL2, ARF1, ARF6, ARFRP1, ARIH2, ARL1, ARL13A, ARL13B, ARL2, ARL2BP, ARL3, ARL5A, ARL5B, ARL5C, ARL6, ARL8B, ARRB1, ARRB2, ASAP1, ASF1A, ASF1B, ATF2, ATG13, ATG14,
ATP13A2, ATP5IF1, ATP6V1D, ATR, ATRX, AUP1, AURKB, B9D1, B9D2, BAG3, BAG4, BAG6, BAP1, BARD1, BBIP1, BBS1, BBS4, BBS9, BCAP31, BCL3, BCS1L, BECN1, BICD1, BICD2, BLOC1S6,
BMP4, BNIP3L, BOD1, BRAT1, BRD2, BRD3, BTF3, BUB3, BYSL, C11orf65, C1QL2, C1QL3, C2CD3, CABP1, CACNB4, CACNG2, CACNG3, CACNG7, CALR, CAMLG, CARD10, CBL, CBLB, CBX5, CC2D2A,
CC2D2B, CCDC14, CCDC39, CCDC40, CCDC47, CCDC66, CCDC88A, CCT2, CCT3, CCT4, CCT5, CCT6A, CCT7, CCT8, CD36, CD81, CDC50A, CDH1, CDK1, CDK2, CDK5RAP3, CDK9, CDKN2A, CENPA, CENPQ,
CEP131, CEP192, CEP250, CEP290, CEP350, CEP72, CEP78, CEP83, CFAP58, CFL1, CHAMP1, CHMP7, CHP1, CHP2, CLDN18, CLU, CNEP1R1, CNIH3, COG3, COG7, COL1A1, COPS9, COX18, CREBBP, CRIPT,
CROCC, CSNK1D, CSNK2A2, CTCF, CTDNEP1, CTNNA1, CTTNBP2NL, CYREN, DAG1, DCP1A, DCTN2, DDIT3, DDRGK1, DDX1, DDX3X, DHX9, DIAPH1, DISC1, DKC1, DLG1, DLG2, DLG4, DMAP1, DNAAF11, DNAH11,
DNAJA1, DNAJC15, DNAJC19, DNLZ, DNM1L, DRC4, DTX3L, DVL1, DZIP1, E2F3, ECT2, EDN1, EFCAB7, EGF, EHD1, EIF2AK1, EIF2AK3, EIF4ENIF1, ELAVL1, EMC1, EMC10, EMC2, EMC3, EMC4, EMC6,
EMC7, EMC8, EMC9, ENTR1, EP300, EPB41L3, EPS15, ERBB2, ERBB4, ERCC6, ERLEC1, ESR1, EXOC4, EXOC7, EZR, F2, FAM149B1, FAM170A, FAM47E, FAM53A, FAM53B, FAM53C, FAM76B, FBXO7, FBXW7,
FERMT1, FERMT2, FILIP1, FILIP1L, FKBP8, FLNA, FREY1, FSIP2, FZD5, G2E3, GABARAP, GABARAPL2, GAK, GAS2L1, GAS2L2, GBP1, GBP2, GBP5, GCC2, GCKR, GDI2, GET1, GET3, GET4, GGA1,
GGA3, GHSR, GIT1, GLMP, GLUL, GNL3, GNL3L, GNPTAB, GNPTG, GOLGB1, GOLPH3, GPAA1, GPC4, GPC6, GPHN, GPN1, GPN3, GPR137B, GPR45, GRK2, GRM5, GRPEL1, GRPEL2, GSK3A, GSK3B,
GZMB, H2AC4, H2AC8, H2AX, H2BC11, H4C1, H4C11, H4C12, H4C13, H4C14, H4C15, H4C16, H4C2, H4C3, H4C4, H4C5, H4C6, H4C8, H4C9, HASPIN, HAX1, HCLS1, HDAC3, HDGF, HEATR1,
HEATR3, HGS, HHEX, HIKESHI, HK1, HK2, HLTF, HNRNPU, HOOK3, HPS4, HRAS, HSP90AA1, HSPA1L, HSPA4, HSPA5, HSPA8, HSPA9, HTATSF1, HTRA2, HUWE1, HYAL2, IFFO1, IFT122, IFT140, IFT20,
IFT27, IFT56, IGF2R, IK, IL10RA, IL33, ILRUN, IMMP1L, IMMP2L, INS, INSIG1, INSIG2, INTS13, INTS6, INTS8, INVS, IPO11, IPO13, IPO4, IPO5, IPO7, IPO8, IPO9, IQCB1, IQSEC2,
IRGM, ISG15, JAK1, JAK2, JUP, KAT7, KDELR1, KDELR2, KDELR3, KIAA0753, KICS2, KIF20B, KIF3A, KLHL21, KNL1, KNTC1, KPNA1, KPNA2, KPNA3, KPNA4, KPNA5, KPNA6, KPNA7, KPNB1, KPTN,
LACRT, LAMP2, LAMTOR1, LAMTOR4, LAMTOR5, LAPTM5, LARP7, LATS1, LATS2, LEF1, LEMD2, LEP, LEPROT, LGI1, LHFPL4, LILRB4, LIMK2, LMAN1, LMBRD1, LMNA, LMNB1, LMNB2, LNCPRESS1, LONP2, LRRC45,
LRRK2, LRSAM1, LUZP1, LZTFL1, M6PR, MACROH2A1, MAIP1, MAJIN, MAP1A, MAP2K1, MAPK15, MAPK8, MAPRE1, MAPRE2, MAPRE3, MAPT, MARCHF5, MARK3, MARK4, MAVS, MCM8, MCM9, MCRS1, MDC1, MDFIC,
MDM2, MEAK7, MEPCE, MFF, MFHAS1, MFSD1, MGARP, MGAT3, MICALL1, MICALL2, MID1, MID2, MKS1, MMGT1, MMP12, MMS22L, MOAP1, MON1A, MON1B, MON2, MORC3, MRNIP, MSL2, MSN, MSX1,
MTBP, MTCH1, MTCH2, MTOR, MTX1, MTX2, MTX3, MVB12A, MVB12B, NACA, NAGPA, NBN, NBR1, NCLN, NCOA4, NEDD4, NETO1, NETO2, NEURL1B, NEURL3, NF2, NFKBIA, NGFR, NMD3, NMT1,
NOC4L, NOL8, NOMO1, NOMO2, NOMO3, NOP14, NOP53, NOTCH1, NPAP1, NPEPPS, NPHP1, NPHP4, NPM1, NPTX1, NRP1, NSFL1C, NUAK2, NUDCD3, NUMA1, NUP107, NUP133, NUP153, NUP155, NUP160, NUP188,
NUP214, NUP35, NUP50, NUP54, NUP58, NUP62, NUP85, NUP88, NUP93, NUP98, NUTF2, NVL, OBSCN, OBSL1, ODAD4, OGT, OLFM1, OPTN, ORMDL3, OS9, OTUD7B, OXA1L, PACS1, PACSIN2, PAF1,
PAK1, PAM16, PAQR3, PARD6A, PARK7, PARL, PARP1, PARP3, PARP9, PCARE, PCM1, PDE6D, PDIA2, PEX1, PEX10, PEX12, PEX13, PEX14, PEX16, PEX19, PEX2, PEX26, PEX3, PEX39, PEX5,
PEX5L, PEX6, PEX7, PGR, PHB2, PIAS4, PIBF1, PIK3C3, PIK3R1, PIK3R2, PIK3R4, PIKFYVE, PIN1, PINK1, PINX1, PITRM1, PLK1, PML, PMPCA, PMPCB, POLR1A, POM121, POM121B, POM121C, POM121L2,
PPHLN1, PPP1R10, PPP1R15A, PPP1R9B, PPP3CB, PRDM16, PRICKLE1, PRKAA1, PRKAA2, PRKACA, PRKCD, PRKD1, PRKN, PTPN23, PTTG1IP, PYHIN1, RAB11A, RAB11FIP3, RAB23, RAB29, RAB33B, RAB35, RAB41, RAB5A, RAB5IF,
RAB6A, RAB6B, RAB6C, RAB6D, RAB7A, RAB8A, RAB8B, RABEP1, RAC2, RAD17, RAD21, RALA, RAN, RANBP17, RANBP2, RANBP6, RANGAP1, RAP1A, RAP1GDS1, RAPSN, RB1, RBM22, RCC2, RCSD1, RDX,
RER1, RGPD1, RGPD2, RGPD3, RGPD4, RGPD5, RGPD6, RGPD8, RHNO1, RHOU, RIPOR1, RNF128, RNF186, RNF31, RNF4, ROCK2, ROMO1, ROPN1, ROPN1B, RPA1, RPA2, RPAIN, RPF2, RPGR, RPGRIP1L,
RPL11, RPL23, RRAGA, RRAGC, RRP7A, RRS1, RTN4, SACK1D, SACK1H, SAE1, SAMM50, SARM1, SCARB2, SCG3, SEC13, SEC61A1, SESN2, SETD2, SGTA, SH3BP4, SH3GLB1, SHH, SIAH3, SIGMAR1, SIN3A,
SIRT4, SIRT6, SIX1, SIX4, SKP1, SLF1, SLF2, SMAD3, SMURF1, SNF8, SNUPN, SNX10, SNX16, SORL1, SP100, SPAG5, SPATA7, SPDL1, SPI1, SPIN1, SPRN, SQSTM1, SREBF1, SREBF2, SRGN,
SRSF1, SSB, STAM, STAM2, STAT3, STIL, STING1, STK3, STK4, SUFU, SUMO1, SUMO3, SUMO4, SUN1, SUN2, SUPT7L, SYK, SYNE1, SYS1, SYT11, SZT2, TAF3, TAF8, TARDBP, TASOR,
TAX1BP1, TBRG1, TCF7L2, TCP1, TCTN1, TCTN2, TCTN3, TERF2, TERF2IP, TERT, TESK1, TFRC, TGFB1, TGFB2, TIA1, TIMM17A, TIMM17B, TIMM21, TIMM23, TIMM23B, TIMM44, TIMM50, TIMM8A, TINF2, TMCO1,
TMCO6, TMED10, TMEM107, TMEM108, TMEM126A, TMEM147, TMEM17, TMEM201, TMEM216, TMEM231, TMEM237, TMEM67, TMEM98, TNKS, TNKS2, TNPO1, TNPO2, TNPO3, TNRC18, TOLLIP, TOMM20, TOMM20L, TOMM22, TOMM34, TOMM40,
TOMM40L, TOMM5, TOMM6, TOMM7, TOMM70, TONSL, TOPBP1, TOPORS, TOR1A, TOR1AIP1, TOR1AIP2, TOR1B, TP53BP1, TPP1, TPR, TRABD, TRAF3IP2, TRAF6, TRAM1, TRAM1L1, TRAM2, TRAPPC12, TRIM28, TRIM37, TRIM40,
TRIM69, TRIP11, TSC2, TSG101, TSPO, TTBK2, TTC21A, TTC21B, TUB, TULP1, TULP2, TULP3, TYK2, UBAC2, UBAP1, UBE2D3, UBE2J2, UBE2L3, UBL4A, UBL4B, UBL5, UBR5, UBXN2B, UFM1, UHRF1,
UQCRC1, USH1C, USP36, USP9X, UTP14A, UTP25, VAPA, VCP, VCPIP1, VEGFA, VPS11, VPS25, VPS26B, VPS28, VPS35, VPS36, VPS37A, VPS37B, VPS37C, VPS37D, VPS41, VPS4A, VPS53, VPS54, VPS8,
VRK1, VWC2, WAPL, WASH3P, WASHC2A, WASHC2C, WDR19, WDR35, WDR83OS, WNK1, WRAP53, WRN, WWTR1, XBP1, XPA, XRCC4, XRCC5, YAP1, YBX1, YWHAB, YWHAE, YWHAZ, ZBTB16, ZBTB7A, ZC3H12A,
ZDHHC3, ZDHHC5, ZFYVE16, ZIC1, ZMYND8, ZNF200, ZNF423, ZPR1, ZW10, ZWILCH

Exact source: GO:0033365
